optic vesicle formation (GO:0003403)
Danio rerio, FishEnrichr library GO Biological Process GeneRIF Predicted zscore

Set type: genes predicted for the term from their co-expression with genes already linked to it

Genes (68):
arf1 wls ephb4b fgfr1a crabp2a smarca4a col18a1a bmp3 igfbp3 rasl11b krt8 tbxta smo plod1a fbl abcc6a dvl2 nucleolin yap1 gli2b wnt5b egf ybx1 cad fbn3
gpc4 net1 creb3l2 wee1 sox9a gspt1l ajuba alcamb ror2 lamb1a frem1b cemip2 id1 sae1 nusap1 inppl1a hmcn2 igf2bp1 vangl2 sparc prpf8 entpd5a cdh2 fzd7a dld
ssrp1a vclb aspm sdc2 amotl2a sema3d slc2a10 dusp6 prdm5 shhb mmp15b sulf1 gli2a pard6gb serpinh1b plxnb2a.1 fermt2 sec31a
